Organism: Homo sapiens
Source: Enrichr library Rare Diseases AutoRIF ARCHS4 Predictions
Set type: genes associated with a disease
Resource: https://amp.pharm.mssm.edu/geneshot/

Genes (200):
CCRL2, MGAT1, LILRB2, PLEKHM2, LITAF, LAMP1, TNF, FUCA1, CD40, CD14, PLEK, TREM2, SIGLEC1, ACOD1, FPR3, FNIP2, GBP2, ACP5, LACTB, IFI30, RNASE1, TRAF1, SLC15A3, LYN, IL15RA,
VSIG4, RAB7B, ADGRE2, AMPD3, CTSL, ITGAX, GPR137B, TNFSF9, CAPG, BCL3, FCER1G, LILRB5, IL1RN, STX11, CHST11, NFKB2, CCL3L3, CTSD, CD83, SLC2A6, RELB, FCGRT, COXFA4L3, ICAM1, RAB20,
FCGR2B, SLAMF1, CTSH, FTH1, CXCL3, TICAM1, TNFAIP2, TNFRSF1B, USP12, IER3, CCL2, IL10RA, LHFPL2, SIGLEC9, SBNO2, RNF19B, SAMSN1, STAT5A, IL1B, PTPN1, ARHGEF11, KMO, PIM3, CCL3L1, TNFRSF14,
MMP9, SEMA6B, DUSP5, LCP2, FOLR2, LGMN, NR1H3, IRF5, SPI1, TOM1, NPC2, CD80, MAN2B1, ZC3H12A, OGFR, MMP19, DRAM1, CSF1R, LILRB4, INSIG1, CEBPB, PILRA, NFKBIE, METRNL, LGALS9,
LAPTM5, FMNL3, CH507-9B2.1, SLC49A3, PLAUR, TMEM51, SLC43A2, PTGS2, EHD1, CLEC5A, CTSB, FLVCR2, VAV1, ARHGAP31, ABCD1, PLEKHO2, TYROBP, ATP6V1B2, MRC1, TLR2, IRAK2, SQOR, NPL, LILRB1, TNIP3,
NIPAL4, PLA2G7, UNC93B1, RAPGEF1, KCNN4, CTSZ, PIK3AP1, OSCAR, DUSP2, CD68, CD163, SOCS3, CCR1, MOB3C, CD84, GPR84, PIK3R5, CHMP4B, STAB1, DHX58, C1QC, SPHK1, CD274, SLAMF7, PRKCD,
SRC, NINJ1, EPOP, CMKLR1, CD86, KCNK13, GM2A, TYMP, SERPINB2, PKD2L1, CCL3, PLEKHO1, SOD2, MSC, ACSL1, GRAMD1A, CCR5, NCF2, TNFAIP8, SIRPA, TNIP1, CXCL16, CREG1, C1QA, PFKFB3,
C3AR1, HCK, FTL, SLAMF8, ITGAM, NFKB1, GPR132, IL10, OASL, IL27, ADPRH, HELZ2, PSAP, ADA2, LIPA, SOCS1, HLA-DRB1, C5AR1, CYP1B1, MYO9B, NEURL3, IFNGR2, ADORA2A, GRN, EMILIN2

Gene set: Mansonelliasis
